Organism: Homo sapiens
Source: Harmonizome dataset COMPARTMENTS Curated Protein Localization Evidence Scores
Set type: cellular component
Association: protein-cellular component associations by integrating evidence from manual literature curation
Measurement: association by literature curation

Genes (10):
WDR12, PES1, BOP1, UTP4, NOL11, UTP20, NOP14, RPS7, RPSA, CASP8

Gene set: 90s preribosome
A large ribonucleoprotein complex considered to be the earliest preribosomal complex. In S. cerevisiae, it has a size of 90S and consists of the 35S pre-rRNA, early-associating ribosomal proteins most of which are part of the small ribosomal subunit, the U3 snoRNA and associated proteins. (Gene Ontology, GO_0030686)
